# hsa-miR-22-3p

Organism: Homo sapiens
Source: ENCORI (starBase), predicted sites supported by Argonaute CLIP-seq

Targets (1767):
AAK1, ABCB6, ABHD14B, ABHD17C, ABHD2, ABI1, ABL2, ABLIM1, AC004922.1, AC007687.1, AC008695.1, AC068946.2, AC087721.2, AC090004.1, AC092143.1, AC093884.1, AC106886.5, AC124312.1, AC132217.2, ACAT1, ACBD3, ACER3, ACKR1, ACLY, ACSL1,
ACSL4, ACTR2, ACVR2B, ACVRL1, ADAM11, ADAMTS1, ADAMTSL5, ADAR, ADCY6, ADD1, ADGRE5, ADGRG1, ADGRL1, ADH5, ADIPOR2, ADRB2, AEN, AFAP1, AFF4, AGAP1, AGFG1, AGO1, AGPAT4, AHRR, AIMP1,
AIP, AK2, AKAP1, AKAP10, AKAP11, AKAP13, AKT1, AKT2, AKT3, AL035461.3, AL121594.1, AL121758.1, AL139300.1, AL157935.2, AL365205.1, ALCAM, ALDH18A1, ALDH5A1, ALG1, ALG11, ALPK3, AMFR, AMMECR1L, ANAPC5, ANAPC7,
ANK2, ANK3, ANKFY1, ANKH, ANKHD1-EIF4EBP3, ANKRD11, ANKRD13B, ANKRD13C, ANKRD40, ANKRD46, ANKRD52, ANKS1A, ANP32E, ANTXR1, ANXA3, AP1B1, AP1G1, AP1S1, AP1S2, AP2B1, AP2M1, AP3M1, APBB2, APPL2, APTX,
AQP1, AR, ARFGEF2, ARFIP2, ARHGAP29, ARHGAP35, ARHGAP39, ARHGEF12, ARHGEF26, ARID3A, ARID3B, ARID5B, ARIH1, ARIH2, ARK2N, ARL2BP, ARL5B, ARL6IP1, ARL6IP5, ARMH3, ARPC1A, ARPC4-TTLL3, ARPC5, ARPIN, ARRB2,
ARVCF, ASAP1, ASAP2, ASB3, ASB6, ASB8, ASCC3, ASF1A, ASH1L, ASIC1, ASPNAT, ASS1, ATAD5, ATF3, ATL3, ATP11A, ATP11C, ATP1B1, ATP2A2, ATP2B4, ATP2C1, ATP5IF1, ATP6V0D1, ATP6V0E2, ATP6V1A,
ATP6V1B2, ATP8A1, ATP9A, ATXN1, ATXN1L, ATXN2L, B3GAT3, B3GNT5, B4GALT5, B4GALT7, BAHD1, BATF3, BAX, BAZ1A, BAZ2A, BBS4, BCAP31, BCL2L2, BCL7B, BCL9, BCL9L, BGN, BHLHE40, BICD2, BICDL1,
BIN1, BLOC1S5-TXNDC5, BMPR1A, BMPR2, BPNT2, BRD3, BRD4, BRI3BP, BRPF3, BRSK2, BRWD3, BSCL2, BSDC1, BSG, BTBD10, BTBD3, BTF3, BTG1, BTRC, C14orf119, C17orf58, C1D, C1orf122, C1orf198, C2CD2L,
C3orf52, C5orf15, C5orf24, C6orf120, C6orf62, C6orf89, C8orf58, CAB39, CABLES2, CACFD1, CACUL1, CALM1, CALM3, CAMK1D, CAMK2G, CAMK2N1, CAMKK2, CAMKV, CAMTA2, CANX, CAP1, CAPRIN1, CARMIL1, CAVIN4, CBL,
CBLB, CBR4, CBX4, CBX6, CCAR1, CCDC137, CCDC47, CCDC71L, CCDC88C, CCDC97, CCL2, CCN1, CCNA2, CCND1, CCNF, CCNI, CCNL2, CCSAP, CCSER2, CCT7, CD276, CD302, CD47, CD55, CD59,
CD83, CDC25B, CDC40, CDC42, CDC42BPA, CDC50A, CDC50B, CDC73, CDCA4, CDCA7L, CDH1, CDH5, CDK14, CDK17, CDK6, CDK8, CDKN1A, CDKN2AIP, CDON, CDR2L, CDS2, CDV3, CDX2, CEBPA, CEBPD,
CEBPG, CELF1, CELSR3, CEMIP2, CENPB, CENPX, CERK, CERS2, CGGBP1, CGREF1, CHAC1, CHD3, CHD7, CHD9, CHKB-CPT1B, CHM, CHML, CHMP1A, CHRNA2, CHST3, CHTF8, CHTOP, CIAO2A, CIC, CIPC,
CIRBP, CISD1, CIZ1, CKAP5, CLASP1, CLCF1, CLCN6, CLCN7, CLDN1, CLDND1, CLIC4, CLIP2, CLN6, CLSTN1, CLSTN3, CLTA, CLTB, CLUH, CMTM3, CMTM6, CNKSR2, CNKSR3, CNNM4, CNOT12, CNTN2,
COA7, COL4A1, COL5A2, COMT, COPA, COPS2, COPS7B, COQ10B, CORO1C, COX7A2L, CPEB1, CPLX1, CPOX, CPT1B, CRACDL, CREB1, CREB3, CREB3L2, CREB5, CREBL2, CREBRF, CREBZF, CRIP2, CRLS1, CRTAP,
CSDE1, CSNK1A1, CSNK1D, CSNK1E, CSNK1G1, CSNK2A1, CSRNP3, CSRP1, CSTB, CTBP1, CTDSP1, CTDSP2, CTDSPL, CTDSPL2, CTNS, CTSC, CTSD, CTTN, CUL3, CUL4B, CUX1, CXCL12, CYB561A3, CYB561D1, CYB5B,
CYFIP1, CYRIB, CYTH1, CYTH3, CZIB, DAB2IP, DAP, DBNDD2, DCAF12, DCBLD1, DCBLD2, DCLK1, DCP1A, DCP2, DCTD, DCTN4, DDI2, DDIT4, DDX11, DDX17, DDX18, DDX39A, DDX3X, DDX6, DERL1,
DERPC, DGCR2, DGCR8, DGKD, DGKI, DGKQ, DHX30, DHX36, DHX8, DIAPH1, DKC1, DLG1, DLG3, DNAJB12, DNAJC5, DNER, DNM2, DNMT3A, DOCK3, DOCK4, DPF2, DPH1, DPH7, DPM2, DPP7,
DPY19L1, DPYSL2, DPYSL3, DSP, DST, DTL, DUSP10, DUSP16, DUSP4, DYNC1LI2, DYNLL2, DYRK2, E2F7, EARS2, ECT2, EDC3, EDC4, EDEM1, EEIG1, EFCAB14, EFHD2, EFNB2, EFR3A, EHD1, EHD4,
EI24, EIF1, EIF1B, EIF2AK1, EIF2B1, EIF3F, EIF4E2, EIF4EBP2, EIF4EBP3, EIF4G1, EIF4H, ELAVL1, ELF2, ELL, ELMOD1, ELOVL1, ELOVL2, ELOVL6, EMC1, EMILIN3, ENGASE, ENO1, ENPP2, ENTPD6, EP300,
EP400, EPB41, EPB41L1, EPB41L5, EPCAM, EPS8, ERBB3, ERBB4, ERG28, ERGIC1, ERGIC2, ESPL1, ESPNL, ESYT1, ETF1, ETS1, ETS2, ETV1, EVI5L, EXOC7, EXTL2, EYA3, EZR, FABP4, FABP5,
FADS2, FAF2, FAIM2, FAM117A, FAM120A, FAM168B, FAM169A, FAM193B, FAM199X, FAM217B, FAM219A, FAM219B, FAM234A, FAM234B, FAM3C, FAM43A, FAM50A, FAM53C, FAM89B, FAS, FBH1, FBN2, FBRS, FBRSL1, FBXL16,
FBXL19, FBXL2, FBXO21, FBXO45, FBXO46, FCF1, FEM1B, FEZ2, FGF12, FGFR1OP2, FGFR3, FKBP1A, FKBP5, FKRP, FKTN, FLNA, FLOT2, FMNL2, FMNL3, FNBP1, FNBP1L, FOCAD, FOLH1, FOS, FOSL2,
FOXK1, FOXK2, FOXN3, FOXP1, FOXP4, FOXRED2, FRAT2, FREM2, FRMD6, FRMD8, FSTL1, FTL, FTO, FURIN, FUT8, FXN, FXR2, FZD4, FZD6, G3BP2, GABARAPL1, GABPB1, GALNT2, GALNT3, GAN,
GANAB, GATM, GBE1, GBF1, GBX2, GDAP1, GDE1, GET4, GFER, GFRA1, GGA2, GHITM, GIGYF2, GIMAP1-GIMAP5, GIMAP5, GJC1, GLB1L2, GLCCI1, GLUL, GLYR1, GM2A, GMPPB, GNA11, GNAI3, GNAS,
GNB4, GNG12, GNPTAB, GOLGB1, GOSR1, GPATCH8, GPD1L, GPI, GPNMB, GPR107, GPR132, GPRC5A, GPSM2, GPT2, GRB10, GRB2, GRHPR, GRIN2A, GRK6, GRM5, GSN, GTF3C3, GTF3C4, GTPBP3, GUCD1,
GUCY1A1, GUK1, H2AC11, H2AX, H2AZ2, H3-3B, HACD2, HACD3, HACE1, HARS2, HAUS5, HAUS7, HCFC1, HDAC1, HDLBP, HECA, HECTD1, HEG1, HELZ, HERPUD2, HIC2, HIF1AN, HIPK1, HMCN1, HMGA1,
HMGA2, HMGB1, HMGB2, HMOX1, HNRNPA3, HNRNPC, HNRNPH1, HNRNPH2, HNRNPUL2, HNRNPUL2-BSCL2, HOOK1, HOXA5, HOXC11, HRH1, HSBP1, HSD17B12, HSPA13, HSPG2, HTD2, HTT, IBA57, ICAM1, ICMT, IFFO1, IGF1R,
IGF2, IGF2BP1, IGF2BP3, IGF2R, IGFBP3, IGFBP4, IKBKB, IKZF2, IKZF4, IL1R1, IL27RA, IL32, IL6R, IL6ST, ILF3, ILRUN, INF2, ING5, INO80D, INO80E, INSIG1, INTS4, INTS7, IPO4, IPO7,
IPO8, IPO9, IQANK1, IQCE, IREB2, IRS2, ISG15, IST1, ISY1-RAB43, ITCH, ITGA10, ITGA5, ITGB3, ITGB8, ITPA, ITPR3, ITPRIPL2, JAG1, JAGN1, JARID2, JKAMP, JMJD1C, JMY, KALRN, KANK2,
KAT2A, KAT6A, KAZN, KBTBD6, KCNC4, KCNMA1, KCTD10, KCTD12, KCTD15, KCTD2, KDM3A, KDM3B, KDM6B, KEAP1, KHDC4, KHDRBS1, KHNYN, KIAA0232, KIAA0319L, KIAA0930, KIAA1191, KIF1B, KIF21A, KIF22, KIF5C,
KLC1, KLC2, KLF3, KLF6, KLHL18, KLHL2, KLHL21, KLHL36, KLHL42, KLHL7, KMT2A, KMT2C, KMT2D, KPNA4, KREMEN1, KRT8, KRT80, KSR2, LAMA5, LAMB3, LAMC1, LAMP1, LAMP2, LARP4B, LAS1L,
LDB1, LDB3, LDLRAD3, LEMD3, LEPROT, LGALS1, LIFR, LIG3, LIMCH1, LIMD1, LIN28B, LIN7C, LIPG, LIX1L, LLGL2, LMNB2, LMO4, LPGAT1, LPIN2, LRCH1, LRIG1, LRP12, LRRC1, LRRC14, LRRC20,
LRRC4, LRRC59, LRRC61, LRRTM2, LSM7, LTAP1, LUC7L2, LUC7L3, LUZP1, LYN, LYPLA2, LZIC, LZTFL1, LZTS1, LZTS2, MACC1, MAEA, MAF1, MAFG, MAFK, MALL, MAML1, MAML3, MAP1B, MAP2K4,
MAP3K3, MAP3K7, MAP4, MAP4K4, MAP9, MAPK1IP1L, MAPK8, MAPK8IP2, MAPK8IP3, MAPKAPK2, MARCHF6, MARCHF7, MARCHF8, MARS1, MAT2A, MATCAP1, MAX, MBNL1, MBNL3, MCAM, MCAT, MCM3AP, MCM5, MDM2, MDN1,
MECOM, MECP2, MED19, MED28, MEF2A, MEF2C, MEGF8, MEGF9, MET, METAP1, MEX3A, MFHAS1, MFN1, MFSD11, MGAT5, MGRN1, MICAL1, MICALL1, MIDEAS, MIEF1, MIEF2, MIER2, MIER3, MIGA2, MIMS1,
MINK1, MIS18BP1, MKNK2, MKRN1, MLEC, MLLT10, MLST8, MMGT1, MMP1, MMP15, MMS19, MOB1B, MORC3, MPHOSPH9, MPP1, MPRIP, MPZL1, MPZL3, MRAS, MREG, MRGBP, MRPL11, MRPL42, MRPL49, MRPS25,
MRTFA, MS4A1, MSL2, MT3, MTAP, MTCL2, MTDH, MTERF4, MTF2, MTG2, MTHFD2, MTHFR, MTMR1, MTMR2, MTMR3, MTMR4, MTPN, MTUS1, MUL1, MVB12B, MVD, MX1, MXD1, MXD4, MYCBP,
MYD88, MYH9, MYLK, MYO18A, MYO5A, MYO6, MYRF, MYT1L, MZT1, N4BP1, N4BP3, NAA20, NAA40, NABP1, NALF2, NAP1L1, NAPB, NAPG, NASP, NAV1, NAV2, NBR1, NCAM1, NCAPD3, NCBP3,
NCK2, NCOA1, NCOA3, NCOA4, NDEL1, NDFIP2, NDUFA10, NDUFB10, NDUFB5, NECAP1, NECTIN1, NEDD4, NEDD4L, NEK9, NEMP1, NET1, NEXMIF, NF1, NF2, NFAT5, NFE2L1, NFIB, NFYA, NHP2, NHSL3,
NIPA1, NKTR, NLK, NLRC5, NOL4L, NOP56, NOVA1, NPNT, NPPA, NPR2, NPRL3, NPTN, NPTX1, NR2C2, NR3C1, NR4A2, NRAS, NRBP2, NRN1, NRP2, NRSN2, NSD1, NSD2, NT5E, NTN1,
NTRK2, NTSR1, NUAK1, NUAK2, NUBP2, NUF2, NUFIP2, NUP205, NUP210, NUP50, NUP58, NUP85, NUS1, NUSAP1, NUTF2, NXT2, OGFOD2, OGT, OLFM1, ONECUT2, OPTN, ORAI3, OTUD3, OTULIN, OTX1,
OVCA2, OXSR1, P2RX5, PABPC4L, PACS1, PAFAH1B1, PAFAH1B2, PAG1, PAK1, PALD1, PAQR6, PAXIP1, PBRM1, PBX1, PBXIP1, PCBP4, PCGF5, PCNP, PCNX1, PCTP, PDAP1, PDCD10, PDCD6-AHRR, PDE12, PDGFC,
PDIK1L, PDK1, PDLIM1, PDLIM5, PDPK1, PDPR, PDS5A, PDXK, PDZD4, PDZD8, PEAR1, PEF1, PEG10, PER2, PEX2, PGAP1, PGLS, PGR, PHACTR4, PHC2, PHC3, PHF12, PHF13, PHF2, PHF20L1,
PHF3, PHF5A, PHF8, PHLDA1, PI4K2A, PICALM, PIGO, PIGT, PIK3C2A, PIK3R3, PIM1, PIP4K2A, PIP5K1A, PITPNA, PKD2, PKDCC, PLAG1, PLAGL2, PLCXD3, PLD6, PLEC, PLEKHA1, PLEKHA2, PLEKHA3, PLEKHH1,
PLEKHO2, PLIN3, PLK2, PLP1, PLPP6, PLS3, PLXNA1, PLXNB2, PMAIP1, PNKD, PNMA1, PNMA5, PNP, PNPLA2, PNPLA3, PNPLA6, PODXL, POGK, POLA2, POLR1A, POLR1B, POLR1G, POLR2F, POLR2J2, POLR3A,
POLR3D, POLR3H, POM121, POU2F2, POU3F2, POU3F3, PPARA, PPARGC1B, PPIE, PPIF, PPIP5K2, PPM1A, PPM1B, PPM1L, PPP1R12A, PPP1R13B, PPP1R15B, PPP1R26, PPP1R3B, PPP1R9A, PPP2R1B, PPP2R5A, PPP2R5C, PPP3R1, PPP5C,
PPP6R2, PPT1, PRCP, PRDM2, PRELID2, PRELID3B, PRKAA2, PRKAB1, PRKACA, PRKAR1A, PRKAR2A, PRKCA, PRKCB, PRKCE, PRLR, PRMT2IP, PRMT5, PRNP, PROS1, PROSER3, PROX1, PRP4K, PRPF38A, PRPS1, PRPS2,
PRR14L, PRRC1, PRRC2C, PRSS12, PRUNE1, PRX, PSAP, PSD3, PSD4, PSEN1, PSKH1, PSMA6, PSMB7, PTBP1, PTBP3, PTCH1, PTDSS1, PTEN, PTGFRN, PTGS1, PTMA, PTPN1, PTPN4, PTPN9, PTPRJ,
PTPRK, PTTG1IP, PUM2, PURA, PURB, PUS1, PVR, PXDN, PXDNL, PXN, PYCR2, QSER1, QSOX2, R3HDM1, R3HDM4, RAB11A, RAB11FIP1, RAB11FIP4, RAB35, RAB40B, RAB43, RAB5B, RAB5C, RAC1, RAD21,
RAE1, RAI2, RALGPS1, RAN, RANBP10, RANBP2, RANBP9, RAP1B, RAP1GAP2, RAP2B, RAP2C, RAPGEF1, RAPGEF2, RAPGEF5, RAPGEF6, RAPGEFL1, RAPH1, RARG, RASA2, RASD2, RASSF3, RASSF8, RBFOX2, RBM14, RBM14-RBM4,
RBM23, RBM25, RBM26, RBM4, RBM7, RBMS2, RBMXL1, RBPMS2, RBSN, RC3H2, RCC2, RCL1, RCOR1, RDH10, REEP2, RELA, RETREG2, REXO2, RFFL, RGMB, RGP1, RGS2, RGS5, RHBDD1, RHBDD2,
RHOA, RHOBTB3, RIC1, RIF1, RIMOC1, RIMS4, RLIM, RMDN3, RMND5A, RNASE1, RNF11, RNF144A, RNF169, RNF19A, RNF213, RNF215, RNF26, RNF38, RNF4, RNF44, ROBO4, ROCK2, RORA, RPL13A, RPL14,
RPL15, RPP14, RPRD2, RPS3, RPS6KB2, RPSA, RPUSD1, RRM1, RRP1B, RSRC2, RTCB, RTF1, RTL6, RTL8A, RTN3, RTTN, RUFY2, RXRA, RYBP, RYR2, S1PR2, SALL2, SAR1A, SATB2, SBDS,
SCAMP1, SCAPER, SCARA3, SCARB1, SCD, SCN2B, SCP2, SCRN1, SCYL3, SDF4, SEC11A, SEC16A, SEC23A, SEC23B, SEC24C, SEC61A1, SELENON, SEMA7A, SEPHS1, SEPTIN11, SEPTIN8, SEPTIN9, SERINC3, SERPINE1, SERPING1,
SERTAD2, SESN1, SESN3, SETD1A, SETD7, SFMBT2, SFRP1, SFT2D1, SFXN1, SGPL1, SGTA, SH2B3, SH3PXD2A, SHANK3, SHC1, SHC2, SHISA5, SIGMAR1, SIK1, SIKE1, SIN3B, SIRAL1, SIRPA, SIRT1, SKAP2,
SKI, SLC16A14, SLC18B1, SLC1A3, SLC22A23, SLC22A9, SLC25A37, SLC27A1, SLC2A1, SLC2A13, SLC2A4RG, SLC35A5, SLC35B2, SLC35B4, SLC36A1, SLC37A4, SLC38A1, SLC39A10, SLC39A14, SLC39A9, SLC43A2, SLC45A4, SLC46A1, SLC6A6, SLC6A8,
SLC6A9, SLC75A1, SLC7A1, SLC7A2, SLC7A5, SLC9A1, SLC9A6, SLFN5, SLIT2, SMAD3, SMAD4, SMAP1, SMARCAD1, SMARCD1, SMCR8, SMG7, SMIM7, SMLR1, SMOC1, SMPD1, SMPD3, SMURF1, SNAP91, SNRK, SNRNP70,
SNRPN, SNUPN, SNURF, SNX18, SNX27, SNX30, SNX8, SOCS1, SON, SP1, SPARC, SPARCL1, SPATA2L, SPATS2, SPECC1L, SPECC1L-ADORA2A, SPHK2, SPIN1, SPIRE1, SPOCK1, SPOP, SPTAN1, SPTBN1, SQSTM1, SRCAP,
SREBF1, SRF, SRFBP1, SRGAP1, SRGAP3, SRPK1, SRPRB, SRRM4, SRSF11, SRSF5, SRSF7, SRXN1, SSH1, SSR1, ST13, ST6GALNAC6, STAG2, STARD4, STAT3, STAT6, STAU1, STEEP1, STIMATE, STK10, STK35,
STK38, STK39, STK4, STMP1, STX4, STX6, STYX, SUDS3, SUGT1, SUMO3, SUN1, SUN2, SURF4, SUZ12, SV2A, SVIL, SYNGR2, SYNJ1, SYNPO, SYS1, SYS1-DBNDD2, SYVN1, TADA2B, TAF15, TAF1C,
TAF7, TAF8, TANC2, TARBP2, TATDN2, TBC1D14, TBC1D20, TBC1D2B, TBC1D30, TBC1D9B, TBL1XR1, TBX3, TCF7L2, TEAD1, TELO2, TENT2, TENT5A, TET3, TFF1, TFG, TGFBI, TGFBR1, TGFBR3, TGIF2, THEM6,
THRAP3, TIAM1, TIGAR, TIMCC, TIMM13, TIMMDC1, TIMP2, TJAP1, TKFC, TLCD3A, TLK1, TLK2, TLN1, TM2D3, TMC7, TMCO6, TMED10, TMED3, TMED4, TMEM132A, TMEM147, TMEM151B, TMEM165, TMEM18, TMEM192,
TMEM203, TMEM237, TMEM245, TMEM250, TMEM33, TMEM43, TMEM9B, TMOD2, TMOD3, TMUB2, TMX2, TMX4, TNFRSF10D, TNFRSF1A, TNKS2, TNPO2, TNRC18, TNRC6A, TNRC6B, TNRC6C, TNS1, TOB1, TOB2, TOLLIP, TOMM20,
TOMM22, TOMM6, TOPORS, TOR1AIP1, TOR1AIP2, TP53BP2, TP53INP1, TPD52L2, TPI1, TPM1, TPM3, TPP2, TPRG1L, TRAFD1, TRAPPC10, TRAPPC13, TREX2, TRIB1, TRIB2, TRIM11, TRIM14, TRIM2, TRIM35, TRIM41, TRIM52,
TRIM59, TRIM65, TRIM66, TRIM8, TRIP11, TRIP12, TRPC4AP, TRPM7, TRRAP, TRUB2, TSC22D1, TSC22D4, TSEN15, TSHZ1, TSPAN14, TSPAN3, TSPO, TTBK2, TTC3, TTL, TTLL3, TTYH3, TUBA1B, TUBB3, TUBB6,
TUBD1, TUFM, TXLNA, TXNDC5, TXNIP, TXNRD1, UBAC1, UBE2G2, UBE2K, UBE2O, UBE2R2, UBE2Z, UBE3B, UBE4A, UBFD1, UBL4A, UBN1, UBQLN4, UBR1, UBR5, UBR7, UBXN7, UGCG, UHRF2, ULK1,
ULK2, UNC119B, UNG, UNK, UQCR10, UQCRB, USB1, USP12, USP20, USP22, USP31, USP33, USP36, USP37, USP47, USP7, UTP14C, VANGL1, VANGL2, VASH1, VAT1, VCF1, VEZF1, VLDLR, VOPP1,
VPS13B, VPS26A, VPS26B, VPS28, VPS37B, VPS37C, VSNL1, VWA5A, WAPL, WASF1, WASL, WDFY1, WDFY3, WDR26, WDR3, WDR36, WDR4, WDR41, WDR48, WDR77, WDR82, WEE1, WFS1, WNK1, WNT5A,
WRNIP1, WSB2, WWC2, XIAP, XPNPEP3, XPO5, XRCC5, YAP1, YARS1, YIPF3, YIPF4, YIPF6, YOD1, YWHAG, YWHAQ, YWHAZ, ZBED6, ZBTB16, ZBTB18, ZBTB24, ZBTB34, ZBTB38, ZBTB39, ZC3H11A, ZC3H13,
ZC3H14, ZC3HAV1L, ZCCHC14, ZCCHC2, ZCCHC3, ZCCHC8, ZDHHC22, ZFAND3, ZFAND5, ZFP36L2, ZFP90, ZFP91, ZFX, ZHX3, ZKSCAN1, ZMAT2, ZMYM4, ZNF106, ZNF189, ZNF207, ZNF217, ZNF276, ZNF281, ZNF3, ZNF317,
ZNF318, ZNF398, ZNF445, ZNF451, ZNF507, ZNF512B, ZNF518A, ZNF561, ZNF585A, ZNF609, ZNF618, ZNF652, ZNF76, ZNFX1, ZNHIT6, ZSWIM8, ZXDC
